Transcription factor: E2F5 (E2F transcription factor 5)
Species: Homo sapiens
Database: ChEA3 tissue library, osteoblast
Content: genes co-expressed with the factor in samples of this tissue

Co-expressed genes (300):
CMTR2, DNAJC10, IARS1, VPS36, ZNF549, ZNF621, DCAF17, IDE, MFN1, TGFBR1, ZNF594, LATS1, FEM1B, ZNF566, SENP6, CPSF2, ZFYVE16, SCYL2, ZNF25, ZNF491, LARS1, CGGBP1, CDH12P2, CA13, TNKS2,
WDR35, USP45, PPIP5K2, PLEKHA8, RP11-835E18.4, MATCAP2, SMG1, TPK1, LURAP1L, SIAH1, AFAP1, CCSER2, SENP7, DNAH10, TARBP1, CHST15, ATR, NCKAP1, HYCC1, CEP290, XPOT, TCEA1, ABLIM1, LIMA1, ATF7IP,
TEAD1, ZMYND11, ZNF234, EDIL3, TASOR2, ZDHHC21, ZNF583, PCGF5, VCAN, KMT5B, PAPSS1, CAMSAP2, RALGAPB, ZBTB10, ZFP69, FYTTD1, MED13, ZNF518A, ATP6V0A2, ERCC4, SEPTIN11, ZNF623, ENAH, CSPP1, SPAG9,
RAB30, MYNN, KIAA1217, SPAST, LRRC37A16P, ELP1, KDM1B, ZNF322, RIMKLB, TTLL7, COG5, KRAS, RIMOC1, SMARCAD1, ZNF225, FHIP2A, USP25, ZNF454, NR2C2, ZMYM6, RNF180, PHF20L1, AP4E1, KIF1B, TRAPPC11,
MAP9, MAPK1, BMPR1A, PRSS23, ATF2, PDZD8, GALNT1, CFAP97, SPOPL, ZNF449, ATAD2B, SEL1L, COG3, ZNF615, DLX5, ZNF624, TUBE1, ZNF737, ZNF260, YTHDC2, PTPRG, ACSL3, CCNT2, ZNF418, EPC2,
HECTD2, SGMS2, CTNNA1, ZNF558, SERAC1, RAB23, CSDE1, ANKRD50, KIDINS220, ANK2, SLC30A4, FAM13B, VPS54, ALPK2, ZNF329, TRAPPC8, KLF8, PEAK1, SPIN3, ARHGEF12, ZNF649, ZBTB11, BRD10, PARVA, FER,
PDS5A, ZNF181, ZFP37, SHPRH, ZBED5, ALDH1L2, KIAA0232, PAFAH1B1, AGTPBP1, GXYLT2, GABPA, CYP2R1, EFR3A, AFF4, UGGT2, ZC3H12B, TSTD2, ZNF529, KLHL9, AZIN1, GNAQ, SEC31A, ZNF10, UBN2, RP11-295K3.1,
SCAF11, AP000705.8, PRKD3, JAK2, ZC3H14, ITGA11, MIA3, B3GALNT1, VPS8, RNF19A, RAB11FIP1P1, PANK3, CCPG1, TARS1, ARHGAP42, PLXDC2, TSEN15, MFAP3, THUMPD1, SCFD1, PRDM15, RP11-848P1.9, HIVEP1, ZNF655, FAN1,
UBTD2, ZNF84, HEATR5A, NF1, KCNH1, ZNF17, ASTE1, RCOR3, SKIC3, RALGAPA1, MBNL1, NAP1L3, PTAR1, PRDX1P1, ZNF776, MAPDA, ZNF81, DNAJB14, LCA5L, MAP4K5, GSK3B, ZFP82, KIAA1671, SLC1A4, MON2,
PSAT1, ZNF708, BCLAF3, ZBTB37, PHKB, HMBOX1, ARHGAP21, PMS1, RGL4, ZNF189, UBR2, DPP8, PIKFYVE, FRS2, RP11-113D6.10, TMEM168, TET2, FAM171B, USP38, SOCS7, SOX6, SLC4A4, TASOR, DAAM1, GUF1,
ZNF146, N4BP2, ALCAM, FAR1, HMCN1, DPY19L3, GPCPD1, BMPR2, TBC1D19, EPRS1, RNF41, SLC37A3, DOP1A, TPP2, FGFR2, SIPA1L1, ZBTB6, ZNF816, MRPS31P5, LINS1, SIKE1, MTDH, RP11-23J9.7, ZZZ3, RAP2C,
RP11-47G11.2, SPIRE1, TMEM267, THBS3, IBTK, WWP1, DACT1, QRICH2, EFCAB13, FECH, SOS2, TAOK1, NBPF1, ZNF507, AKAP11, C21orf91, B3GALNT2, DICER1, TIAM1, ITSN2, ZSCAN31, SETX, ZNF136, DLX6, SLC30A5
